Gene set: PRR11
Species: Homo sapiens
Database: Enrichr library BioPlex 2017
Set type: proteins that physically interact with the named protein or belong to its complex
Resource: http://bioplex.hms.harvard.edu/

Genes (61):
BOP1, BRIX1, CTCF, DDX24, DDX27, DDX31, DHX30, DKC1, DUSP11, EBNA1BP2, FTSJ3, GLYR1, GNL2, H1-1, IL4R, LARP1, MOV10, MYBBP1A, NOC4L, NOP2, NSA2, NSD2, NVL, OSBPL5, PAK1IP1,
POP1, PPAN-P2RY11, PRDM15, PUM3, RBM28, RBM34, REXO4, RPF2, RPL18A, RPL26L1, RPL3, RPL4, RPL7L1, RPS13, RPS15, RPS3, RPS3A, RRP12, RRP8, RSL24D1, SF3B1, SF3B2, SORD, STAU1, STAU2,
TTF1, UPF1, UTP23, ZBTB24, ZCRB1, ZNF189, ZNF512, ZNF668, ZNF689, ZNF771, ZNF800
